Organism: Homo sapiens
Source: Enrichr library Virus-Host PPI P-HIPSTer 2020
Set type: human proteins that interact, or are predicted to interact, with a virus or viral protein
Resource: http://phipster.org/

Genes (34):
SIRT1, SFN, CLTC, UBD, STAT1, GRB2, GSK3B, YWHAG, XIAP, BRCA1, EGFR, TRIB3, STAT3, PSMD4, YWHAE, SUMO2, YWHAH, TUBA1B, ATM, EP300, YWHAQ, SQSTM1, VCP, YWHAB, CDK2,
MSN, UBC, LILRB2, ELAVL1, CTNNB1, RAD23B, YWHAZ, SRC, EZR

Gene list: Maraba virus phosphoprotein (gene: P)
